Organism: Caenorhabditis elegans
Source: Gene Ontology annotations
Aspect: molecular function
Evidence codes: IBA biological aspect of ancestor; IDA direct assay; IEA electronic annotation

Genes annotated directly (4):
- mai-1: enables, IDA PMID:16897438; IEA
- fnip-2 (UDENN FNIP1/2-type domain-containing protein): enables, IBA
- mai-2: enables, IDA PMID:16897438; IEA; IBA
- sti-1 (Stress-induced-phosphoprotein 1): enables, IDA (has input hsp-90) PMID:19559711

GO term: ATPase inhibitor activity
Binds to and stops, prevents or reduces an ATP hydrolysis activity.
Identifier: GO:0042030
Synonyms: adenosinetriphosphatase inhibitor
Parent terms: is a molecular function inhibitor activity
